LIMK2 (LIM domain kinase 2)
Homo sapiens, KEA3, mentha library

Content: binding partners from mentha

Interacting proteins (37):
- ATP1A1 (ATPase Na+/K+ transporting subunit alpha 1)
- ATP5MK (ATP synthase membrane subunit k)
- BAG2 (BAG cochaperone 2)
- CALU (calumenin)
- CDC37 (cell division cycle 37, HSP90 cochaperone)
- CDK4 (cyclin dependent kinase 4)
- CFL1 (cofilin 1)
- DNAJA1 (DnaJ heat shock protein family (Hsp40) member A1)
- DNAJA2 (DnaJ heat shock protein family (Hsp40) member A2)
- EEF2 (eukaryotic translation elongation factor 2)
- EMD (emerin)
- FKBP5 (FKBP prolyl isomerase 5)
- H1-1 (H1.1 linker histone, cluster member)
- HIPK3 (homeodomain interacting protein kinase 3)
- HNRNPLL (heterogeneous nuclear ribonucleoprotein L like)
- HSP90AA1 (heat shock protein 90 alpha family class A member 1)
- HSP90AB1 (heat shock protein 90 alpha family class B member 1)
- HSP90B1 (heat shock protein 90 beta family member 1)
- HSPB1 (heat shock protein family B (small) member 1)
- LIMK1 (LIM domain kinase 1)
- LIMK2 (LIM domain kinase 2)
- LMNA (lamin A/C)
- MBP (myelin basic protein)
- NOTCH1 (notch receptor 1)
- PARD3 (par-3 family cell polarity regulator)
- RCN1 (reticulocalbin 1)
- RCN2 (reticulocalbin 2)
- ROCK1 (Rho associated coiled-coil containing protein kinase 1)
- RUVBL2 (RuvB like AAA ATPase 2)
- SLC18A1 (solute carrier family 18 member A1)
- SLC25A1 (solute carrier family 25 member 1)
- SLC25A13 (solute carrier family 25 member 13)
- SLC25A22 (solute carrier family 25 member 22)
- TTC1 (tetratricopeptide repeat domain 1)
- TUBA4A (tubulin alpha 4a)
- UBB (ubiquitin B)
- UNC119 (unc-119 lipid binding chaperone)
